Organism: Homo sapiens
Source: Probes & Drugs

Targets (23):
- KCNH2 (potassium voltage-gated channel subfamily H member 2): biochemical pActivity 5.12
- SCN4A (sodium voltage-gated channel alpha subunit 4): inhibitor
- SCN5A (sodium voltage-gated channel alpha subunit 5): inhibitor
- SCN7A (sodium voltage-gated channel alpha subunit 7): inhibitor
- SCN3A (sodium voltage-gated channel alpha subunit 3): biochemical pActivity 4.67
- SCN11A (sodium voltage-gated channel alpha subunit 11): inhibitor
- SIGMAR1 (sigma receptor chaperone 1): cellular pActivity 7.1
- SCN2A (sodium voltage-gated channel alpha subunit 2): biochemical pActivity 4.67
- RORC (RAR related orphan receptor C): biochemical pActivity 4.65
- CHRM2 (cholinergic receptor muscarinic 2): biochemical pActivity 5.39
- CYP1A2 (cytochrome P450 family 1 subfamily A member 2): biochemical pActivity 4.9
- SCN8A (sodium voltage-gated channel alpha subunit 8): inhibitor
- SCN10A (sodium voltage-gated channel alpha subunit 10): inhibitor
- HTR2B (5-hydroxytryptamine receptor 2B): biochemical pActivity 5.03
- HTR2A (5-hydroxytryptamine receptor 2A): cellular pActivity 4.31
- SCN1A (sodium voltage-gated channel alpha subunit 1): biochemical pActivity 4.67
- HRH3 (histamine receptor H3): biochemical pActivity 5.61
- AMPC: biochemical pActivity 4.9
- MAPK1 (mitogen-activated protein kinase 1): biochemical pActivity 5.4
- CHRM1 (cholinergic receptor muscarinic 1): cellular pActivity 4.76
- LMNA (lamin A/C): biochemical pActivity 6.45
- SCN9A (sodium voltage-gated channel alpha subunit 9): inhibitor
- ALDH1A1 (aldehyde dehydrogenase 1 family member A1): biochemical pActivity 5.05

Compound: pramocaine
